# embryonic skeletal joint morphogenesis

Organism: Homo sapiens
Source: Gene Ontology annotations
Aspect: biological process
Evidence codes: IBA biological aspect of ancestor; IEA electronic annotation; IMP mutant phenotype; ISS sequence or structural similarity

The process in which the anatomical structures of skeletal joints are generated and organized during the embryonic phase. A skeletal joint is the connecting structure between the bones of the skeleton.

Genes annotated directly (7):
- OSR2 (odd-skipped related transciption factor 2): involved in, ISS
- HOXA11 (homeobox A11): involved in, IBA
- HOXD11 (homeobox D11): involved in, IBA
- HOXC11 (homeobox C11): involved in, IBA
- NOG (noggin): involved in, IMP PMID:16151340
- OSR1 (odd-skipped related transcription factor 1): involved in, ISS; IEA
- COL2A1 (collagen type II alpha 1 chain): involved in, IMP PMID:16752401

Further genes annotated to more specific terms (1):
- CTNNB1 (catenin beta 1)

Identifier: GO:0060272
Parent terms: is a embryonic skeletal system morphogenesis; part of embryonic skeletal joint development
Child terms with annotated genes: embryonic skeletal limb joint morphogenesis (3)
